# ocular nonnephropathic cystinosis pathway

Organism: Rattus norvegicus
Source: Rat Genome Database Pathway Ontology annotations
Evidence codes: ISO sequence orthology

A variant of the classic nephropathic cystinosis type.

Genes annotated directly: ISO from SMPDB (8):
Got1 Mpst Gclm Ctns Cth Cars1 Cdo1 Gclc

Identifier: PW:0002218
Synonyms: ocular non-nephropathic cystinosis pathway
Parent terms: is a cystinosis pathway
